# Notochord cells, Endoderm cells

Organism: Mus musculus
Source: singleCellBase
Tissue: Endoderm cells

Markers, PMID 33106598 (2):
Lmx1a Nog

Papers: Single-cell patterning and axis characterization in the murine and human definitive endoderm
